# modification of postsynaptic actin cytoskeleton (GO:0098885)

Organism: Homo sapiens
Source: miEAA, GO Annotations indirect mature

microRNAs (2):
- hsa-miR-331-3p
- hsa-miR-335-5p
